Transcription factor: CDK7 (cyclin dependent kinase 7) (part 2 of 4)
Species: Homo sapiens
Database: TFLink, small- and large-scale evidence

Targets, continued:
LEPROT, RHOF, DAP, PURG, FAM117A, TMEM244, POLR2K, CALCOCO2, TMEM35B, IGFLR1, PLD2, NDUFB7, C5orf22, ACOT8, MTLN, BEND4, CDK20, S100A4, RACK1, DAAM1, NFKBIZ, EBF1, SLC35F5, CDK8, RESF1,
PGBD3, GALNS, TMEM263, TNFRSF21, KDM3B, PPDPF, LENG8, ATG10, PA2G4, CYTIP, C2orf76, ABI1, WDR83OS, SIRT5, DTD1, UPF1, ENTPD6, RHOB, BLTP3B, TMEM134, MINDY3, AFG2A, FAM178B, TRAV18, DOT1L,
TCF4, RPUSD2, DGKZ, LY96, CDH4, KLHL17, VASN, TASP1, URB2, ANTXR2, WDR87, ZC3H6, SNF8, NDUFB1, LTBP1, COX10, NRIP3, EXOG, TESPA1, DIS3L, XPO5, FOXRED2, CRYL1, RBM3, RALGDS,
NUDT3, AMMECR1, FADD, SEPHS1, POLM, EIF1AD, ATP2B4, RBBP5, NEIL3, GGCT, C9orf72, TCFL5, KLHL25, ACER3, MIOS, TTC14, WSB2, MASTL, CMTM6, ABHD10, GOT2, CAMKMT, SRRT, DOLPP1, MORN1,
NR2C2, NEIL2, SSR4, FSD1, RPL19, ACTL6A, SPEF2, SHQ1, MTRNR2L1, VTI1B, BCS1L, KCNJ2, ERCC5, ING3, ADCK1, GIGYF1, DPF2, BARHL2, LUC7L, HCN3, CCDC38, TIMP2, HEXB, TIMM17B, ARHGEF17,
TXNIP, TEX19, GRK3, ECSIT, SMARCD3, PIK3CB, REEP6, SIL1, TRAK2, KCNJ11, PPP3CC, CACNA2D4, NAA10, ELK4, CTDSPL2, HPCAL1, CLEC12A, CHAMP1, EOLA1, SLC31A2, ARL2, EPG5, RPS12, PCGF5, C6orf47,
HEMK1, COMMD10, PGAP2, NDUFC1, GFM1, CCDC85B, MPV17L2, MKNK1, TMEM80, SSB, SAMD11, SCAMP5, TDRD3, UBE2H, PGBD5, HGH1, MCUB, ZNF687, VAPA, MFSD8, TNFSF8, KLLN, NTAQ1, ENSA, CCDC24,
POLR1C, TRANK1, NUDT21, MVD, SNTA1, SCGB2B2, AKAP11, MSMO1, COG5, GPBP1L1, LNX2, MLLT6, COX4I1, ACSL4, SYT3, BIVM-ERCC5, RIBC2, PJA2, DHDH, CLASRP, DFFA, RHBDD2, ACTR3C, FAM110D, MTERF3,
RHOH, GPAT3, TMIGD3, SPP1, MSL3, METRN, TRIM59, EVA1B, CHML, GLUD1, KCNH6, NSRP1, SLC30A4, STYXL1, LAX1, CENPK, GPR85, ICOS, COPS8, PDE8A, KPTN, ARHGEF11, INSR, RPL28, WARS1,
UBR3, WDR48, MT2A, LIPJ, MSANTD3, DIS3L2, ST3GAL6, IFT57, LRRC8D, NFKB2, ZNF773, TMEM100, TMEM154, NT5C3B, TMEM67, MYCBP, SNX14, COXFA4, SLC25A3, TRAK1, TNFAIP6, ACTB, SLC38A12, TMEM186, C11orf98,
MBD2, ZNF268, GALNT6, CD38, ID3, MTG2, WDR44, DRC3, NSG2, FICD, RIN3, U2SURP, PAGR1, CELSR2, POLR1B, POGK, CHST12, LSM3, TNFSF10, RNGTT, PIF1, LDB1, VCF1, C17orf75, PRXL2B,
SLC35G2, ASH1L, NDUFS5, ZNF281, ZMPSTE24, CSNK1A1, MSH2, HERC3, CDC123, LPIN2, HSBP1, NTHL1, FIZ1, IL32, FAM217B, DYNC1H1, PKP4, TRBV13, CPT1A, SLC2A9, TAPBPL, VAMP4, DYNLT4, UBE2G2, RARS2,
PLEKHH1, SZT2, PIBF1, JUN, TM9SF3, VAMP5, HYCC1, NPPC, RPS6KA3, GLI4, PI4KA, SLC2A1, TXNDC5, SMARCA2, ZNF558, AMER1, THEM4, KCNAB3, TCF7, CHSY3, IMPDH2, TCOF1, TMEM33, MGME1, FAU,
DENND1A, ZFAT, TBC1D23, IST1, TRBJ1-4, ANKRD13D, PPP1R10, RBM42, DCAF7, NKX3-1, MTA2, NICOL1, RC3H1, TRBJ1-1, WDR53, PIK3R2, RFXAP, ARMH3, SNRNP40, STK38L, LSM5, CERT1, CHST7, KDM5A, NKRF,
TMEM120A, RUVBL1, SARAF, PROK2, MSX1, ZNF189, FAR2, TSEN15, ZNF213, ITGA7, TMEM175, IZUMO4, UBL3, SLTM, GCDH, AQR, C18orf21, SAMD14, PIGG, KXD1, GMPPB, CD3E, CKS2, TOM1L2, SLC11A2,
DDIAS, SERTAD2, ITPRIP, POLR2B, GPRC5B, PHC2, TBC1D22B, LRRIQ1, ERCC3, MAP2K1, ERFE, GABARAPL1, GOLT1B, MRPS25, HMCN1, ARHGAP11B, SLC35E1, ITPK1, ATG16L2, ATAD5, NTS, FYB1, C8orf58, DPP3, MRFAP1,
KIAA0825, INF2, MED12, NDC80, PCBP4, PSMA5, KIF7, HECTD2, ANXA6, BAIAP2, CHMP3, RNPC3, AGAP2, CERS6, LIAT1, OFD1, TSR2, SDHC, CEP250, CDK16, RRP15, FNTB, NPC2, MRPL10, YTHDF1,
ZNF354A, CASD1, MED17, RBM19, BLVRB, EOMES, MIEF1, KCTD6, SCAMP2, NPY, SLC38A9, TNFAIP3, ARMC2, ACTG1, ARCN1, FSCN1, TRAF2, PKM, C2CD4D, UTS2B, IGSF22, BRI3, MAPK8IP1, TSPYL5, ARL5A,
TMEM43, UBALD2, LTN1, AQP6, RBM7, ELF2, OOEP, ANGPTL6, BOP1, CRKL, MAGT1, BTD, LYST, DEDD2, TECR, TMED5, LAMP3, CD274, UBXN1, TSEN54, NDUFAB1, MATR3, MTCL2, FDXACB1, ACSL6,
GRHL1, PIGT, NEK5, GRID1, DDX6, GLB1L2, TOX, TSTD2, GXYLT1, SLC25A15, HM13, DTWD1, HTT, SPMIP4, PDE6B, TAF1, CCDC184, MST1, ARHGEF12, KCNA1, CFAP61, PSMD12, ARHGAP12, TEC, MBD5,
PARD3, DLD, LEPR, PRMT6, UBR2, SRSF3, ZNF334, ATP5MF, CFAP68, TXNRD2, TMCO1, NR1H2, DHX29, EIF2S2, CST9, RPL39, WDR76, PCBD1, STAU1, PLEC, TMEM238, PCSK7, EPHX1, ZDHHC4, UCKL1,
FOXJ1, MEF2C, VPS52, POU3F3, ATF5, CDC37L1, GPR157, C5orf15, ABI2, NBPF11, APMAP, CD28, DAPK2, AURKAIP1, SLC38A6, RASAL3, SLC12A7, C2CD3, ZFP30, MCF2L, WDR26, AREL1, RSAD1, MIF, DHRS11,
TAF3, HES6, SPATA2L, IGLC1, SLC1A4, EVC2, FHIP2B, CCM2L, UBA6, GPR65, LMNA, PAIP2B, EOLA2, NUDT4, SAT2, GNB1L, CD59, SLC40A1, DOCK2, TMEM127, XBP1, PRMT2, RFNG, SLC35G1, MED23,
MCM3AP, KIF20A, RNF213, PCDHGA10, FBXL4, CTXN2, WDR45, TECTA, CDK4, PACRGL, RAB4B, NCR3LG1, TMED1, MRPL16, PIGK, DHRS4, ZNF675, C19orf12, FCRLA, RNF139, MYL12A, CAPZB, SMIM26, LRRCC1, SUMF1,
KMT2D, ITGB7, ANKRD13C, PCSK1, PCNX4, GTF2A1, HLA-DMA, METTL18, SLC35A4, MCM10, FANCG, PNRC1, SFT2D1, RSPH6A, PHF14, RNASE11, NXT1, SUSD4, TMEM222, TOR2A, IRF4, SLFN12, ZNF480, SGSM2, YTHDC1,
GCN1, BRWD3, SPMAP2L, ABHD3, SLC33A1, CCDC92, SIRT3, PUS7, TRAV12-3, DUSP12, IFT122, MYCN, G6PD, RAD21L1, JAK2, PIGW, DTWD2, DHX33, MTFR1, FAM184A, FAM8A1, ATOSA, CNNM2, ST6GALNAC6, VRK1,
H2BC17, HERPUD2, VMAC, MACIR, AHCYL2, ERAP1, SFT2D2, FHIP1B, KLHL3, GOT1, RSPRY1, CCNB1IP1, RHOG, MAST3, LDLRAD3, MYO18A, FAM222B, ELAVL3, NACC1, NCEH1, ASAH1, GAA, TOB2, SLC9B1, SMNDC1,
POR, RB1CC1, SCRT1, TTYH2, SOCS1, FKBP15, VDAC1, BCL3, GDNF, RGS9, RPS24, NRXN2, NDUFA6, GPR152, PGAP3, LHFPL5, ARMC8, IMPDH1, TNNC1, ZNF462, PDCD2L, SWT1, ARHGAP45, NCOA7, STXBP5,
CTSA, RFX5, TMEM250, LONP1, S100B, RCN1, PHF21B, ZNF7, SNX6, NUCLEOLIN, TELO2, HNRNPD, TMEM63A, HTR5A, C19orf38, IKBKB, RASAL1, CD83, LAGE3, KRT1, PRDX4, NOP14, MISP3, RPL26, FAM204A,
RCC1L, KLF16, CD55, WRN, GTF3C6, SNW1, ZRANB3, TUT1, SRSF10, PIN1, AGBL5, MTFMT, ADCY7, CACUL1, PDZK1IP1, ADAM15, DNMT1, MOAP1, RMDN3, PLK4, PRKAR2B, STOX1, CLIP3, MBD3L1, HDDC3,
MIEN1, ACADS, CAPN15, CRAMP1, IGHMBP2, SERF2, SH2D7, B3GALT4, ZNF160, SNX3, SETD4, CACNA1D, STRAP, DIAPH1, RTL8A, RAP2A, CCDC30, AIMP2, PHB2, TRIM16, ZNF624, KMT2E, USP49, TMEM97, PRDM4,
ATP6V1H, LAS1L, MPST, CLK1, RBM33, NCR2, GLI1, CSNK1G2, COMMD1, MTFR2, CD70, CIDEB, SPATA24, MRPL43, PPP1CB, SLC2A13, RPAP3, CABLES2, COL9A2, SUZ12, IMPA1, SEPSECS, PSMA6, XPNPEP1, ZDHHC24,
DYNC2I2, GTF2H1, AK8, DROSHA, MAPK1IP1L, ERGIC1, PHF13, PCED1B, BRD7, IGSF8, OSBPL3, VMP1, MUC1, RWDD4, CARMIL1, C10orf143, H2AC6, HLCS, SLC35B3, PABIR1, EXTL3, MYB, NANP, PRELID3B, SELENOM,
HSPA4, MBP, PIK3C3, RNF215, GNPTAB, NIT2, PLS1, ROPN1L, PTP4A2, ZNF337, XRCC1, HTR1A, SATL1, XPO4, ABHD17B, CSTF2, RNF145, CRACR2A, KLHL12, RMDN1, UBE2F-SCLY, MBD3, RECQL, ZNF30, TBC1D10B,
TBCEL, SHBG, RHOBTB2, MTOR, CCDC120, RABL2B, WDR5, CELF1, ZP3, IL17RE, LBHD1, OTULINL, ZNF143, NEU1, DPP8, LIN7B, KANK2, GPC6, RRAGC, MED1, TXNDC16, TMEM41A, RBM17, RETREG3, PPIF,
TGM6, MON1B, CYB5R1, NUP37, GCLM, UBE2V1, SASH3, IFT88, LRRC63, NHERF2, RPL9, GADD45B, KCTD3, RFC1, DNAJC1, OAZ1, FASTKD4, DMWD, SEPTIN8, PSMD6, SEMA5B, IL1RAP, LIN52, SELENOW, SEPHS2,
USP36, PYCR2, SOCS6, LZTFL1, SH3TC1, GVQW3, SIRT2, SS18L1, WFDC3, HOMEZ, TMEM169, SAMD4B, RIGI, PSMA7, BRCC3, ZBED8, FAM110A, ITGAE, ARHGAP25, PARD6A, ZNF821, ZNF500, TSPAN15, AP3M1, HIKESHI,
PACS1, CBX1, NELFE, PWWP2B, LIPT1, KCNQ1, VPS37D, ARHGAP11A, CNOT11, IFT74, CHMP1B, ZBTB49, ATP2A2, RIOX1, ZDHHC5, STRBP, MIX23, NOL12, GPSM1, MAFK, RANBP6, ARHGAP23, PTP4A1, AP1B1, SETD5,
STX16-NPEPL1, TYW1B, UBTD2, UBE2E1, PRRG2, PATZ1, SV2A, RNF138, PLEKHM2, COX7A2, CFAP65, PPP1R12A, TIMM29, NFKBIE, SCML2, RADIL, YIPF2, NHLRC3, IFITM1, STX10, MRPL54, DNAAF9, RAD51B, INTS14, COX7A2L,
TAB2, SLC16A1, CHD3, GFOD1, VGLL4, POLE3, E2F3, PEX16, KIF15, FADS2, HNRNPA0, CDC42, DYNLL1, CD1A, PGD, TCF7L2, FECH, CTDNEP1, COA3, GTF3C4, CROCC, SLC6A6, ARID1B, ZNF41, TMEM184B,
SOCS7, COQ5, TSHR, GARS1, CHMP2A, BCKDHA, PDE4A, SOX7, TOP3B, DUS4L, NUP58, POU2F2, SCN4B, SH3BP5, ZBTB9, SUPT5H, ATP8A1, LRRC37A3, RAP1B, GPAM, DNASE2, ATL3, SPAST, CAMK1D, SLC15A4,
CCR5, ZCCHC17, PALS2, GRAMD1A, PGGHG, ZSWIM8, PDE12, KYAT3, SFSWAP, CREBZF, PPRC1, NAA30, OTUD7A, RPL38, ZNF865, TPX2, MRPL44, ACSS1, TMEM120B, TTC1, SENP2, SNRK, SLC2A11, SNX32, DDX47,
MRPL17, OSBP2, ACTRT3, DNAJC4, SRSF9, HNRNPH1, ZNF85, TAP2, DCLRE1B, CYB561D2, KIF22, PSMD14, POP5, CCDC28A-AS1, MARVELD1, CHAF1B, MAML3, RUNX3, USP43, ALG6, TMEM18, EXOSC8, TLE3, ERF, GATA3,
PPM1D, GMFG, SERTAD3, RTN4RL1, CNPY3, NOL9, JMJD4, TGDS, HSPA8, ARRB2, PRKDC, BORCS6, ASXL1, FITM2, GTF2E1, DNAJC25-GNG10, ZNF263, ELF4, ZNF84, MTMR4, PDPR, SCARB1, TRMT61B, BSN, CMTM3,
RNF150, EIF2B1, TET1, RSU1, EXOC2, RPS6, SUCLA2, WASL, RELL1, JRK, GEMIN4, ANAPC13, NAT1, CORO1A, ACACB, RPL7A, CAMTA1, TUBD1, IPMK, PTPN11, ALG10B, ZNF487, GOSR2, ELL3, CPSF1,
ZNF646, PSMC4, PSMD8, BMS1, SYT1, ZBED4, C2, TTC32, TSR3, ARHGAP4, UBQLN1, PSMG3, CARD11, PUF60, DEPDC1B, VBP1, EIF3A, DVL3, BLM, FAM89A, MAP1LC3B, SLC22A11, PCTP, TMSB10, MRPS2,
TOP1MT, FBXO7, RCBTB1, R3HCC1L, PTK7, FAM221B, NAB1, DNAJC27, MCEMP1, ONECUT2, EIF5, SLC46A3, SPECC1L, MBTD1, CIP2A, AAR2, RBKS, ACAP1, SLC9A9, ZNF816, GALNT1, TTLL12, KRTCAP2, STIM1, FAM120AOS,
ATP6V1D, CCDC175, PLCXD1, MIS12, TRAF3IP3, IVD, BLCAP, RTN4IP1, PIDD1, N4BP2L1, ANAPC15, TASOR2, ZBTB35, RBM4B, ACTR2, MAP4K3, MRPL3, FXYD5, FAM78B, TEF, MMRN2, TRIM11, EPM2AIP1, HGS, TAS2R14,
HSPE1, HEY2, PDIA3, C11orf68, ID2, G3BP1, SPACA9, AGGF1, TNFSF9, PLPP1, CKLF-CMTM1, SRCIN1, BAG2, CCZ1B, CENPL, HYPK, MSRB1, CLCN7, PRNP, CIBAR1, PEX26, ASB6, TRIM35, USP40, TRIM13,
CD74, RPL37, CDK17, PAAF1, PSMG4, DHX37, CDT1, KLHL7, ATG7, RCL1, DNAH14, TEX264, CCDC134, PPFIBP2, RPP21, VPS50, PPFIA1, CENPO, SPN, ERCC6, TARS3, FRAS1, ARFGAP3, DYNLL2, GCG,
HOMER1, PPP4R3A, CPLANE1, FRMD5, RBMXL1, HPGD, WDR77, CELF6, KIAA0232, CD247, G2E3, PIAS4, SYAP1, SPTY2D1, KTN1, FAR1, FAABTP, CBX5, CD63, BATF3, PHLPP1, MCM8, WBP2, FOXP4, USP28,
TCAIM, PNPO, GRK4, NCMAP, NAT14, ELF3, ANAPC11, MED28, C19orf48P, TRAF4, CLN5, DHRS3, TMX1, GUCD1, RAVER2, TEP1, POU4F1, RPS6KB1, CBLN3, RPS16, FAM114A2, DYNC2I1, DHFR, ZBTB38, CELF5,
GTPBP2, COX5A, TMEM234, CCDC90B, ELOC, SCAF8, CCNE2, WDPCP, SRPRA, MRPS21, GSTK1, SEC63, SYCE3, METTL5, CSDE1, MAP3K12, GTF2H2C, CHTOP, ZNF256, CALY, RAMAC, GINM1, OMA1, KLRC4, FAM135A,
RAB3GAP2, PLD3, USP39, SMARCC1, GTPBP4, GPR63, GPR180, PER2, MIA3, POP7, VPS54, IDH3A, REXO4, FAM177A1, CAMK2N1, NEK6, FBXL13, RAB11A, IMP3, BCL2L11, XPO7, ZNF184, PDK4, PSMB1, DSG2,
ATP5PD, MRPL53, DHRS7B, LPCAT1, RPL26L1, SGK3, NKIRAS2, SVIP, MYD88, SMIM29, EIF4E3, NCAPD2, NSDHL, TRPM7, BUB1, HOXA5, TMUB2, VRTN, ZSWIM6, ZNF609, MRGBP, RETSAT, RUFY3, RAB39B, SMIM30,
TAFA2, POLD1, EPHA5, SEMA6A, DDX49, ZBTB20, CCL5, ABCC5, PKN2, CDK19, PHB1, SACM1L, OSCP1, SLC66A1, SNRPA1, SESN2, STK26, DYNLT2, MT-ND5, FAT1, KIAA1586, ERAL1, P2RX1, C19orf25, TLE5,
CYB5R3, NFATC1, TUBGCP4, PTPN6, EFHD1, FBXL19, EXD2, MASP2, NEDD1, OGFOD2, NDUFB9, ANKRD37, AKR1E2, FLYWCH2, SMG6, MDH1B, AGTRAP, DNMBP, CHPT1, GNPNAT1, LTBP4, BCL6, PRR12, TPCN1, ODF2L,
COLGALT1, TTC4, KNOP1, NDUFV3, UNC45A, DNAJC5, TMEM205, FASTKD5, SYK, TRIM71, LMAN2L, ADD1, SLC8A2, SLC25A26, KCNF1, TTBK1, C1orf21, ENOX1, PHC3, ZNF791, BFSP1, NFIX, COX8A, MCFD2, CHD2,
SGF29, CXCL3, AATF, STAU2, HMGB2, SMAD6, DNAJC19, TNFRSF10A, CDPF1, DPY19L2, PHF19, TGIF2, VEZF1, CCNH, SRRM1, DACT3, CPSF4, MDM4, TMEM102, DPH2, WDR89, ADAMTS17, E2F5, CRTAP, RPL36A-HNRNPH2,
BRD2, RASSF4, DUS2, ERGIC2, ARL8B, NONO, SLC25A22, STIL, RPRD1A, RPL29, PCLAF, TRAPPC2L, AP5S1, PPCDC, CLK2, ABCF1, APRT, NUGGC, MED21, GAD2, SLC2A3, AMOTL1, OGT, FBXW8, PTGES2,
FAM120B, GIMAP1, MRPL40, SRD5A1, GNE, ZNF749, MICU3, MORN2, NAA60, DSTYK, RNMT, DOC2A, PNO1, TSC22D2, PIP5K1A, METTL17, HCRTR1, ORC2, YLPM1, CEP95, STXBP5L, KDM6B, ARPC5L, BRME1, SPATA33,
CD53, B4GAT1, ATP6AP1, MRPL32, ARID3B, PLEKHB1, PTPN2, EDDM13, UGCG, NEURL2, SPRED1, SRBD1, MPHOSPH8, NOP53, TMEM177, FANCA, PRAF2, MBNL3, AARS2, TRIM8, ANKS1A, MAP2K4, UBE2B, ROM1, GSTCD,
ATP8B3, NDUFB2, PSMB3, BMPR2, PAK2, VPS36, CTIF, TMEM200A, THAP1, PFDN2, FGFR1OP2, BICDL1, KAT2B, GMDS, NAA25, MAVS, XXYLT1, MRPS15, PRKCE, ATPSCKMT, SART1, APOD, ZDHHC7, RHOQ, SP110,
MDH1, UNC5A, RMP64, DMGDH, AXDND1, MAGEL2, CIPC, TAX1BP3, RINL, ZFX, NPFF, CIITA, ERI1, ZFR, ANKRA2, CDK7, CDYL, DKKL1, MYG1, MAP3K4, IPO8, TRADD, ANKRD49, HIPK1, ASIC1,
GRAMD4, AGBL3, RFTN1, UQCC3, NEDD4, FBXW7, MSH3, EFL1, TRIM4, ASCC3, PDCD11, KIFC3, ELF1, RELCH, TLR6, SLC4A7, ABT1, COPS6, CFL2, MPC2, MLF2, DHX8, ASPSCR1, SRP19, GABARAPL2,
MAN2B2, ZNF512B, PANK1, ZNF846, RGS10, SPTLC1, CTH, OBI1, TBX6, FBLIM1, XYLT2, ZGRF1, MPHOSPH9, EDC4, PDZD7, TERF2, PRR3, CEP63, ADAM22, AKIP1, HDAC5, CTSF, TRMT2A, SEC61A2, DNAJC30,
ANP32A, VCL, FOXM1, DKFZp434P228, UBE2L5, NDUFV2, TRIR, SRSF1, RRAS, THBS4, IFT70B, HNRNPM, PCDHGA11, ALG10, BMF, YARS1, USP31, TRPV3, NR1D1, H2BC12, PHC1, EAF2, NRDC, DICER1, ZFPM2,
DHRS13, MTUS1, PSMD10, ZBED5, NR2F6, SNRNP35, MAP3K21, SCFD1, TIMELESS, FNIP2, SEMA4A, DRC4, FAM220A, TM2D3, RWDD2A, HAT1, TOP3A, MAP7D3, HCFC1R1, PTBP1, SPART, DCAF1, SDHAF2, PAK4, DTNBP1,
PGAP4, ZNF653, CNPY4, TRIM41, ARMC9, MACF1, MARK4, BRI3BP, HDAC7, ANG, NAGLU, CDH24, CORO2A, ABHD18, PHF12, CRY1, PPOX, CEP152, RNPEPL1, SPEG, BOD1, ISCU, GGT7, UCHL5, CCDC13,
MCTP2, LRIG2, JOSD2, PDHB, SCAMP4, ENO2, KANK3, VPS33A, FZD3, YY1AP1, SPRYD3, BICD2, CSRP1, IFTAP, ALG13, EXOSC10, EMC2, FCRL4, TMPRSS15, ROGDI, KPNA1, TPI1, HECTD4, VWA8, UBE2D1,
NAA15, SMG1, TMEM50A, NCKAP5L, LRRC70, GPR21, NR2C2AP, THAP9, PPP6R2, TMEM62, RAG1, DGCR2, SHLD3, DHRS1, EFNA4, BHLHE40, DDB2, GPR176, ASB7, GSPT2, HSD17B12, OTUD5, NOL4L, ELK3, SLC39A1,
PRPSAP1, ERCC6L2, FXYD2, RNH1, RHOT2, ANXA4, RNF167, UBE2R2, PHGDH, INTS1, KPNB1, METTL13, GTPBP6, NCBP1, PPP2R3C, CYS1, EEF1G, DCLRE1C, DNAH10, HSPB9, TNKS, IFI35, LRFN3, MKRN1, STAT3,
FANCB, HNRNPAB, PTK6, MSL1, CDKL3, PABPC4, SPIN1, DLX4, MYO9A, GNAI2, ACOT7, RPGR, RFX8, EFTUD2, PRRC2C, RFLNA, ANTKMT, UBE2S, AP5Z1, FNBP4, XPNPEP3, SYCP2, MRPS10, CCDC22, HOXA6,
FTCDNL1, NCAM1, KAT6B, LRRC28, YAF2, TSNAX-DISC1, NDUFAF1, EFNB1, MB21D2, ANKRD2, SMG7, PGCKA1, ARL15, PRP4K, DYRK4, CCDC51, SSH2, SMC6, FAM32A, GFUS, FIGNL1, SGPP1, ITGB2, HCFC2, SH3BP4,
SURF4, GIMAP1-GIMAP5, ZNF205, FZD2, SLC38A7, CYSTM1, C10orf67, POMGNT2, DENND1B, SKA1, ATP7B, ARF1, NETO2, IL17RA, PRIM1, HTRA2, ZNF444, MAP3K15, DPAGT1, DOK4, SESTD1, RUNX1, DYRK1A, BRSK1, TRAFD1,
AUP1, MYCBP2, TMEM260, PSMF1, LBX2, KCNA2, WDR83, TICRR, HDGFL2, POLR2C, MITD1, CLU, CLDND1, KARS1, TAF6, ZBTB22, MAGEE1, BORCS5, DIDO1, EXT2, QSER1, FAM111B, C16orf54, ZNF57, PCDH10,
TNK1, PSME3, UBFD1, TIMM9, MRPL20, ZNF789, SEC23B, CLGN, COPS9, UEVLD, UVSSA, RASGRP2, BCL11B, TRAM1, LSM2, SUPT7L, CNTN1, ESPL1, PDZD2, FCF1, NECAP2, LITAFD, ITCH, WARS2, ANKRD27,
MVB12B, COPG1, USP42, PHTF2, FBXL3, COX11, CBLL1, VPS18, TMIGD2, ABITRAM, ITM2B, RINT1, AFF3, CIRBP, CNIH4, ATXN1L, TRAF3, ARHGEF28, ZFYVE9, PEX13, FNDC1, LIG3, KDM5C, BUD31, SLC16A7,
PXN, ERI3, RNF41, WDR55, IFT172, PARD6G, KCTD2, SEPTIN2, MTF1, PHLDA3, RPL3L, SH3RF2, ZNF768, MIF4GD, UBE2E2, ZFYVE26, ZNF227, SEMA3G, C15orf40, CEBPA, TBC1D19, SMIM24, RER1, ZNF383, TAF1D,
NT5M, UBE4B, CHAF1A, ATR, DCTN1, UPF3A, CMIP, FDPS, ISOC2, JMJD8, SH2B1, SIRAL1, LARP4B, CXADR, MAP3K10, ZNF277, AK9, OGDH, USF2, CHMP2B, FARP1, PSMA4, SLC26A6, NLGN2, SIGIRR,
OAT, KIAA1191, GUCY1B1, FKBP4, FLNB, AP3D1, BIRC6, POLR3G, SLC33A2, RORA, TOR1AIP2, RPS11, TPP1, ATP7A, HEATR1, MOB4, CCDC126, RCHY1, PSMA1, RPIA, MIDN, WDR19, KCNS2, RHEBL1, DCP2,
EMC9, AURKA, ZNF18, EPS8, CKAP5, PAF1, KLHL26, XAF1, FRS3, NABP1, ATP6V0C, AIFM1, DCUN1D3, EIF1B, C6orf62, CLCN6, CD320, WAPL, ZBTB11, PMEPA1, ABHD12, NDUFA12, SLC60A2, SMYD5, PLEKHJ1,
VIM, DUSP16, CDK3, WDR62, CSE1L, TFE3, POU6F1, ANKRD6, ACAA1, AAMDC, ZFP91-CNTF, MSRB2, CHMP6, CDCA8, GPR137, SCRN2, ZNF708, STIP1, ANKRD52, C5AR1, LIPA, LRCH1, BLOC1S3, IGFBP2, MANF,
HENMT1, LMCD1, CYBC1, ZKSCAN2, SLC3A2, CUTC, TUBA1B, PPP1R3D, ANKRD12, AQP3, GNB1, SPAG1, BRD3OS, TWSG1, CAV1, GATAD1, ACOT13, CENPW, LEF1, CALM1, CRYBG1, BAX, IKBKE, KDM5B, RFX7,
NF2, FAM9B, EML6, RAB22A, RNF38, TMEM256-PLSCR3, WDR1, PRPF40B, STK32C, BHLHA9, TAF4, STAG3, F2RL1, PANX1, YWHAE, EIF4A3, WDR27, ZFP36L1, MBOAT1, USP25, NOP58, BBS12, SHLD2, PAX6, CHP1,
NBAS, SSR3, ZNF148, CTSD, CKAP2L, SPRING, CAPZA1, BCR, GART, EIF3F, KLHL36, C19orf47, TSC1, STRN3, GLIPR2, KIN, PFKFB2, KDM4C, PIK3R4, SMARCD2, IQGAP1, TMEM131L, PPME1, CENPV, PELP1,
BICD1, MAPRE1, SLC2A4RG, ACTR6, HSP90AA1, GPD1L, TMEM170A, EVI5, NAP1L5, ORMDL1, WEE1, INAFM2, MGST3, DUSP5, F3, NAAA, TRUB1, DZIP3, CRYZ, FUOM, VCPIP1, ZNF224, PRKRA, UROD, JAGN1,
NELFA, RPL24, CEP83, RAG2, HDAC10, RAMP1, FCHO1, VDAC2, GADD45GIP1, TRIT1, DBF4, CHKB-CPT1B, ANO8, IFT27, FAM193A, RCC1, WDR75, HERC4, DPF1, TRIB2, CD164, PRKD3, INPP5E, UFM1, SUDS3,
SBF2, CD8A, ACY3, HDAC2, SOX6, AOC3, RTEL1-TNFRSF6B, RAPGEF1, DDX27, YKT6, BPNT1, PIK3R1, ADRM1, MYOM2, ZBTB2, SIRPB1, REX1BD, TTK, TIMM44, EEF2K, LEFTY1, TTC5, C11orf71, TLR1, PTPN7,
TMEM60, UFSP1, KIF2A, GATB, PDXP, NOX5, EXOC8, SLC35B1, URGCP, ITGB3BP, SLC16A13, SGK1, SLC30A7, RACGAP1, GLB1, SH3BGRL3, MAP3K13, MMP24OS, NOL7, WDFY1, RBM8A, HS6ST1, NQO2, CNIH2, FBXL8,
HIC1, POFUT1, LBR, SMAD2, C12orf57, TAB3, ICAM3, MYO1G, ARFGEF1, FXR2, TRMT10A, MAP6D1, PFKP, PIGC, RRN3, CRLF1, MRRF, LYPLAL1, KANSL2, NAA35, MAPT, TBC1D17, S1PR1, IRF2BP2, SLC9A6,
PEX39, TMEM143, GPATCH2, XKR7, SPATA4, TRIM25, ZNF564, SFR1, ATP1B2, WDR70, CDC25B, MON2, KSR2, ATP5MG, ZNF304, AARSD1, SUSD6, CLASP1, BCAT1, TLCD3A, FNDC3B, C19orf73, FNBP1L, AZIN2, CORO6,
TYSND1, NUDT14, CSNK2A1, GARIN5A, ADORA3, RARS1, CD2, LRRC59, TBC1D14, TUBG2, ODF2, GABBR1, NTN1, INVS, ANAPC2, ADAT2, ZNF287, SERINC4, TMEM117, REV3L, MFSD2A, MEST, NEK7, SRGAP3, KIF20B,
VPS26C, DNAJC24, MRPL22, YDJC, DAG1, INO80B, RETN, H6PD, ATP5MK, WDFY2, PBX4, LTO1, STEEP1, ADGRB2, GCC2, SENP6, CTSO, FLT3LG, STN1, GHDC, KIFC2, ERGIC3, SP1, RBM25, ITM2C,
UBA1, PFN1, ASH2L, PAXX, INPP5D, RNASEK-C17orf49, RPAP1, MEF2B, CLHC1, MYBBP1A, ZNF891, SYCE1L, RPS10, ANKRD10, RPS6KA4, PSME1, GAB2, FCHSD2, CHCHD7, HMGN5, DSE, GLYR1, SPOPL, EFR3B, ACVR1B,
DDIT4, RPUSD4, STK40, PTPRE, PHF7, CHRNA7, CA14, EBNA1BP2, PCID2, TMC7, HIGD2B, RPS3, MANBA, POU2AF1, PHAX, CARNMT1, SLC8B1, ABI3, SEMA4G, DGAT2, TMEM271, GLG1, AVPR2, NDUFAF2, SMUG1,
DISP2, NDUFB5, L3MBTL1, WNK1, PRPS2, RPS10-NUDT3, NEFH, CFAP57, PPIL6, ZFAND4, RAB1A, PCP4, KRTAP19-1, TOR1A, PHF20L1, LAP3, PPP5C, BEST1, VPS11, SYT5, PMM2, ZNF581, ANXA5, RABEP2, IZUMO1,
EFHC1, ZFAND6, BICDL2, UBR4, HINFP, WDR12, ETV2, BEX3, PTP4A3, THAP12, MTRNR2L12, EXOSC4, UBA52, STARD6, PRKD2, CHST11, IRAK4, ABHD5, CERS2, GNG2, GLCCI1, MIA2, SLC25A38, DYNC1LI1, TCHP,
GPHN, RBM22, CHCHD2, IRX3, PEX11G, NGLY1, MORN5, CCT7, RTL6, CEP295, EBPL, VPS51, APP, ZNF575, MOSPD1, TRAPPC1, TMEM106B, RSPH1, IFI6, TAF9, METTL25, NAV1, MXD3, TXNL1, DIP2B,
MPHOSPH10, ZNF518B, ETS2, PLEKHH2, ZNF823, SYNGR1, SDCCAG8, FTL, TRAPPC14, PALD1, C12orf43, PTER, DEF6, HMX3, GNAQ, SAMM50, CDCA5, ZNF579, VSIR, MAFB, SPINT1, TAF1A, FAM133B, NCOA3, APOLD1,
NIPSNAP2, LSM7, TRIP4, HLTF, SLC52A2, PITPNC1, SH3BGR, UPP2, DCAF13, HEATR5A, POC1A, ZNF875, FSIP1, SLC12A1, TATDN2, MRPL36, VAC14, KMT2A, SH3RF1, RBM45, DDR1, XPOT, MC5R, MRPS12, IKZF3,
DALRD3, RAB33A, SAFB, NDFIP1, ABLIM2, COMMD5, ATG101, ARPC1A, DCTN6, SAFB2, GLRX, WBP11, MEGF9, RBAK-RBAKDN, SF3B5, PHF10, MTPAP, AP2B1, FAAP100, CLPTM1L, H2BC4, MKS1, SCD5, ICAM5, SNRNP70,
MCRIP2, KCTD7, PXMP4, GPR146, PHRF1, TARBP2, SMIM10L2A, ZKSCAN5, CNST, TNPO1, LRPAP1, BTG3, ARMCX3, SLK, INSIG1, PSCA, DUSP11, TBC1D20, TMEM74B, LPXN, RXYLT1, SOX2, GPATCH11, SLC25A44, SAR1A,
MAZ, BPGM, TTC23, CLEC2B, MVK, RERE, TAOK1, ATP6AP2, PCSK4, ANK2, LRIF1, SLC30A5, ANKRD40, WBP1, ZDHHC21, RRAS2, LGMN, OAZ2, RAD50, PHLDA1, MEI1, TNFRSF10B, HPS3, MADCAM1, CHEK2,
TTC9, CYTH2, VPS37A, POMT2, TESC, TKFC, SCML1, UFSP2, BIVM, RAD21, LMX1B, ALDH4A1, CCNYL1, SMYD3, FAAH2, CLINT1, NUP210, TRIM31, TRAV5, GDF5, SLC9A8, TPCN2, OS9, CPNE7, BTAF1,
JAM3, ZNF644, RALB, AHSA2P, ZC3H18, C8orf44, LAPTM4A, TFAP4, ZNFX1, PTPN3, ATP6V1B2, NUTM1, KHNYN, RAB29, SLC4A2, RO60, USP14, TREX1, NDUFS6, EPOR, EDEM1, FBXO34, KLRC4-KLRK1, KCNE2, PRKAG2,
BTF3, CEP97, ZNF573, CLIC1, GINS3, LMTK2, PRKAR1A, TIPIN, GSTA4, ZNF33B, MRPS23, SOD2, TRIM56, MAK, CFAP36, RTN4RL2, ULBP2, ANAPC10, FBXO15, UCHL3, MEIS2, NBR1, AIF1, PNKP, ADPRM,
TOMM5, MFSD6, MED11, SHPRH, ZNF599, RPS6KB2, TXNDC12, ADNP, LETM1, RRP8, RFC2, TSR1, ABHD1, TLCD1, PCYT2, MAT2A, ZNF321P, SETMAR, SRSF4, ZSCAN22, ITFG1, PRR14L, PRRC2B, NICN1, ZMAT5,
MTRF1, CARINH, ARL4D, MEPCE, CYP4F12, NBDY, MED24, UNC5B, SPECC1, BAG1, EXOSC9, RBM14, ARPC2, PCNA, CELSR1, CRELD1, MTO1, USP3, CPT2, FBRS, UNC79, BTBD6, PIP5K1C, AP1S1, RBIS,
FOXP2, AKAP17A, ZBTB40, ZFC3H1, KDELR1, LRTOMT, ANKRD24, DCAF17, ARMC5, C17orf113, ETFB, PEX5, ADAMTSL5, TSPYL1, CYP2R1, TRAV12-2, CRBN, TOGARAM1, AGAP1, ARMCX6, RPP40, UNC50, DNAAF10, CNNM3, MAP1A,
TBC1D2, EIF2B2, RAPGEF6, EPN1, TMPPE, E2F7, RBBP8, MED30, PSMC5, SAXO6, COMMD6, BBIP1, CNPY2, NAXE, ARID2, DGKG, TRAV8-4, ZNF607, CTNNA1, CETN2, LEFTY2, PROSER1, AP1S3, SEC61G, ARHGEF1,
PREX1, RMND1, PMS1, TM2D2, CBX6, OPA3, RNF141, CHN1, ATP6V1E2, NEGR1, IFI27L1, BCAS4, HDAC6, NFE2L2, LPCAT4, WIZ, SYF2, FKBP1B, METTL15, ALOX5AP, UBAP1, DAXX, CSGALNACT2, LMBRD2, SLC25A42,
CHERP, NME2, LSS, CLPB, CD6, UBA5, GYPC, BTK, MMP25, ENOX2, TPST2, XIRP2, DDHD1, GOLGA8B, DYNC1LI2, KAT7, SPRTN, ARRDC4, NYNRIN, KHDRBS3, ESYT1, MTA3, PUS3, PANK2, CNTLN,
CCDC148, OPRL1, USP21, EFHC2, PPARGC1B, TAF5L, SFMBT1, TLK1, GPR158, GRAMD1B, ZNF638, TMTC2, BAP1, TNFRSF19, TRBV12-3, CDK2AP2, MIB2, PBLD, ATP6V1G2, LIMCH1, SELENOT, CSH2, ZFYVE27, SLF1, RPUSD1,
PSMD2, UQCC4, PLA2G15, INO80B-WBP1, GRHPR, CHIT1, PARP3, AGPAT5, CFAP298, EPHX2, POLR2G, TMBIM1, DCXR, CD3D, DNMT3A, TMEM147, ZNF428, TCEANC2, ELP6, RPL13, MRTO4, CEBPZOS, MAN1B1, CD72, DHODH,
SNPH, A1BG, CCNC, OXA1L, NUDT6, CAPN14, CASP3, ZNF596, SCFD2, KRTDAP, SNX2, TSSK6, JAG2, PPP1R3F, CCT2, HMGA1, PDS5B, TPGS1, POU6F2, PDIA5, RPS14, IFNGR1, SLC6A13, NBN, ULK4
